Organism: Schizosaccharomyces pombe
Source: PomBase single-locus phenotype annotations

Genes whose perturbation gives this phenotype (1):
- bqt4 (integral nuclear inner membrane protein Bqt4): bqt4delta (deletion, quantitative PCR) PMID:31980821

Phenotype: increased transcription at telomere during G0
A cellular process phenotype in which transcription occurs to a greater extent than normal in telomeric regions during G0 phase. All genes, or a specific subset of genes, may be affected.
Identifier: FYPO:0007421
Synonyms: increased telomeric transcription during G0; increased transcription at telomere during cell quiescence; increased transcription at telomere during quiescence; increased transcription from telomere during G0
Parent terms: is a increased transcription; is a abnormal transcription at telomere
